# decreased thymus weight

Organism: Mus musculus
Source: Mouse Genome Informatics, Mammalian Phenotype annotations of single-gene genotypes

reduction in the average weight of the primary lymphoid organ that is required for maturation of T cells

Genes whose perturbation gives this phenotype (35):
- Aff1 (AF4/FMR2 family, member 1): Aff1<Rob>/Aff1<+> PMID:12629167
- Atr (ataxia telangiectasia and Rad3 related): Atr<tm1Ofc>/Atr<tm1Ofc> PMID:19620979
- Bad (BCL2-associated agonist of cell death): Bad<tm1Meg>/Bad<tm1Meg> PMID:12431371
- Bag3 (BCL2-associated athanogene 3): Bag3<tm1.1Jhl>/Bag3<tm1.1Jhl> PMID:18840758
- Braf (B-Raf proto-oncogene, serine/threonine kinase): Braf<tm1(ARAF)Urr>/Braf<tm1(ARAF)Urr> PMID:16980614
- Col10a1 (collagen, type X, alpha 1): Col10a1<tm1Bhr>/Col10a1<tm1Bhr> PMID:10811836
- Cxcr2 (C-X-C motif chemokine receptor 2): Cxcr2<tm1Mwm>/Cxcr2<tm1Mwm> PMID:16094689
- Cyp11b1 (cytochrome P450, family 11, subfamily b, polypeptide 1): Cyp11b1<tm1Chjk>/Cyp11b1<tm1Chjk> PMID:19029289
- Cyp1a1 (cytochrome P450, family 1, subfamily a, polypeptide 1): Cyp1a1<tm1.1Dwn>/Cyp1a1<tm1.1Dwn> PMID:19047483; Cyp1a1<tm4.1Dwn>/Cyp1a1<tm4.1Dwn> PMID:19047483
- Dad1 (defender against cell death 1): Dad1<tm1Kni>/Dad1<+> PMID:10336695
- Dclre1c (DNA cross-link repair 1C): Dclre1c<tm2Mcow>/Dclre1c<tm2Mcow> PMID:15699179
- Dnajc11 (DnaJ heat shock protein family (Hsp40) member C11): Dnajc11<spc>/Dnajc11<spc> PMID:25111180
- Eef1a2 (eukaryotic translation elongation factor 1 alpha 2): Eef1a2<wst>/Eef1a2<wst> PMID:7078649
- Esr1 (estrogen receptor 1 (alpha)): Esr1<tm1Ksk>/Esr1<tm1Ksk> PMID:10510352
- Hr (Hr, lysine demethylase and nuclear receptor corepressor): Hr<rh-R>/Hr<rh-R> PMID:20080498
- Il7 (interleukin 7): Il7<tm1Dnax>/Il7<tm1Dnax> PMID:7699333
- Jak3 (Janus kinase 3): Jak3<m1J>/Jak3<m1J> PMID:30372741
- Kat6a (K(lysine) acetyltransferase 6A): Kat6a<tm1.1Glac>/Kat6a<tm1.1Glac> PMID:19264921
- Lig4 (ligase IV, DNA, ATP-dependent): Lig4<tm2.1Fwa>/Lig4<tm2.1Fwa> PMID:20133615
- Mdm2 (MDM2 proto-oncogene): Mdm2<tm1Bay>/Mdm2<tm1Mep> PMID:12509446; Mdm2<tm1Mep>/Mdm2<tm1.1Mep> PMID:12509446
- Pfdn1 (prefoldin 1): Pfdn1<Gt(GTR1.3)1Rul>/Pfdn1<Gt(GTR1.3)1Rul> PMID:18566413
- Phc1 (polyhomeotic 1): Phc1<tm1Os>/Phc1<tm1Os> PMID:9367423
- Ppp3cb (protein phosphatase 3, catalytic subunit, beta isoform): Ppp3cb<tm1Jmk>/Ppp3cb<tm1Jmk> PMID:11904392
- Rassf2 (Ras association (RalGDS/AF-6) domain family member 2): Rassf2<tm1Dlim>/Rassf2<tm1Dlim> PMID:22227519
- Rorc (RAR-related orphan receptor gamma): Rorc<tm1Amj>/Rorc<tm1Amj> PMID:10963675
- Rps27l (ribosomal protein S27-like): Rps27l<Gt(IST11658B7)Tigm>/Rps27l<Gt(IST11658B7)Tigm> PMID:25144937
- Slc25a46 (solute carrier family 25, member 46): Slc25a46<atc>/Slc25a46<atc> PMID:28376086
- Tmem248 (transmembrane protein 248): Tmem248<tm1.1(KOMP)Vlcg>/Tmem248<tm1.1(KOMP)Vlcg>
- Tnfsf11 (tumor necrosis factor (ligand) superfamily, member 11): Tnfsf11<tm1Pngr>/Tnfsf11<tm1Pngr> PMID:9950424
- Tsc22d3 (TSC22 domain family, member 3): Tsc22d3<tm1.2Hum>/Y PMID:22556341
- Ttc7 (tetratricopeptide repeat domain 7): Ttc7<fsn-Jic>/Ttc7<fsn-Jic> PMID:16093647
- Whrn (whirlin): Whrn<wi>/Whrn<wi> PMID:6034501
- Wipf1 (WAS/WASL interacting protein family, member 1): Wipf1<tm1Geha>/Wipf1<tm1Geha> PMID:17086554
- Wwox (WW domain-containing oxidoreductase): Wwox<tm1.1Mald>/Wwox<tm1.1Mald> PMID:19936220
- Zfp521 (zinc finger protein 521): Zfp521<tm1Nohk>/Zfp521<tm1Nohk> PMID:24676388

Identifier: MP:0004956
Synonyms: reduced thymus weight
Parent terms: is a small thymus; is a abnormal thymus weight
